Organism: Homo sapiens
Source: DisGeNET, all sources
Class: Neoplastic Process

Score below 0.1, mostly text-mined (19):
- MTHFR (methylenetetrahydrofolate reductase)
- RUNX1 (RUNX family transcription factor 1)
- ATM (ATM serine/threonine kinase)
- BCL2 (BCL2 apoptosis regulator)
- BTG1 (BTG anti-proliferation factor 1)
- CYP1A1 (cytochrome P450 family 1 subfamily A member 1)
- DHFR (dihydrofolate reductase)
- GLS (glutaminase)
- NR3C1 (nuclear receptor subfamily 3 group C member 1)
- KMT2A (lysine methyltransferase 2A)
- PBX1 (PBX homeobox 1)
- TP53 (tumor protein p53)
- TXN (thioredoxin)
- HRX (Hyperreflexia)
- UGT1A1 (UDP glucuronosyltransferase family 1 member A1)
- CRLF2 (cytokine receptor like factor 2)
- P2RY8 (P2Y receptor family member 8)
- MIR31 (microRNA 31)
- ALL1 (Leukemia, acute lymphocytic, susceptibility to, 1)

Disease: Lymphoblastic leukemia in children
UMLS: C3826044
